Gene list: GOBP_PHENOL_CONTAINING_COMPOUND_METABOLIC_PROCESS
Species: Mus musculus
Database: MSigDB 2026.2.Mm, GO biological process
Description: phenol-containing compound metabolic process
Exact source: GO:0018958

Members (130):
a, Abat, Agtr1a, Agtr2, Aldh2, Aldh9a1, Appl1, Atp2b2, Atp7a, Bcl2, Btbd9, Cdh3, Cga, Chrnb2, Cited1, Comt, Cpq, Crhr2, Crym, Ctns, Ctsb, Ctsk, Ctsl, Cyp1a1, Cyp2d22,
Cyp2d26, Cyp2e1, Dao, Dbh, Dct, Ddc, Dio1, Dio2, Dio3, Drd1, Drd2, Drd4, Duox1, Duox2, Duoxa1, Duoxa2, Ednra, Epas1, Fah, Fev, Foxe1, Gata3, Gch1, Gcnt4, Gipc1,
Gnat2, Gpr37, Grin2a, Hand2, Hpn, Hprt1, Htr1a, Htr2c, Insm1, Itgam, Iyd, Kl, Ly6e, Maoa, Maob, Mc1r, Mdga1, Med1, Mfsd12, Myo5a, Ndufs4, Npr1, Npy, Nr4a2, Nt5dc2,
Oca2, Opn3, Park7, Pax8, Pde1b, Pmel, Pnkd, Pnmt, Pomc, Prkn, Rab38, Rapgef2, Rnf180, Rtl4, Slc16a10, Slc16a2, Slc1a1, Slc24a5, Slc26a7, Slc45a2, Slc5a5, Slc6a3, Slc7a11, Slco1c1, Slco4a1,
Slitrk1, Snca, Sncaip, Sncb, Spr, Sult1a1, Sult1b1, Sult2a1, Sult2a2, Sult2a3, Sult2a4, Sult2a5, Sult2a6, Sult2a7, Sult2a8, Tacr3, Tg, Tgfb2, Th, Tomt, Tph1, Tph2, Tpo, Trpc1, Tyr,
Tyrp1, Vhl, Vps35, Wnt5a, Zeb2
